# negative regulation of conjugation with cellular fusion

Organism: Candida parapsilosis CDC317
Source: Gene Ontology annotations
Aspect: biological process
Evidence codes: IEA electronic annotation

Any process that decreases the rate or frequency of conjugation with cellular fusion.

Genes annotated directly: acts upstream of or within, IEA (15):
GPA2 RCK2 PPH21 CPAR2_601900 SRV2 CYR1 SHA3 BMH1 SCH9 TOR1 TPK2 CDC55 HOG1 GCN5 CDC28

Identifier: GO:0031138
Synonyms: down regulation of conjugation with cellular fusion; down-regulation of conjugation with cellular fusion; downregulation of conjugation with cellular fusion
Parent terms: is a regulation of conjugation with cellular fusion; is a negative regulation of reproductive process
Regulates: negatively regulates conjugation with cellular fusion
